Organism: Canis lupus familiaris
Source: Gene Ontology annotations
Aspect: biological process
Evidence codes: IBA biological aspect of ancestor; IEA electronic annotation

Genes annotated directly (1):
- INPP5D (inositol polyphosphate-5-phosphatase D): involved in, IBA; IEA

GO term: negative regulation of neutrophil differentiation
Any process that stops, prevents, or reduces the frequency, rate or extent of neutrophil differentiation.
Identifier: GO:0045659
Synonyms: down regulation of neutrophil differentiation; down-regulation of neutrophil differentiation; downregulation of neutrophil differentiation
Parent terms: is a negative regulation of granulocyte differentiation; is a regulation of neutrophil differentiation
Regulates: negatively regulates neutrophil differentiation
